Organism: Homo sapiens
Source: Enrichr library ChEA 2022 (part 2 of 2)
Set type: target genes near binding peaks of a transcription factor in ChIP experiments
Resource: https://maayanlab.cloud/chea3/

Genes, continued:
NDUFS4, NDUFS5, NDUFS6, NDUFS7, NDUFS8, NDUFV1, NDUFV3, NECAP1, NECAP2, NEK1, NEK4, NEK9, NELFA, NELFB, NEMP1, NET1, NEURL2, NEURL4, NF1, NFASC, NFATC2IP, NFKBIA, NFX1, NFYA, NFYB,
NGDN, NIP7, NIPBL, NIPSNAP1, NIPSNAP2, NISCH, NIT1, NKIRAS1, NKIRAS2, NKTR, NKX2-1, NKX2-4, NLE1, NLRX1, NME1, NME6, NME7, NMNAT1, NMT1, NMT2, NMU, NOB1, NOC2L, NOCT, NOL10,
NOL11, NOL7, NOL8, NOL9, NOLC1, NOM1, NOMO1, NOMO2, NOP53, NOP58, NOSIP, NOTCH2, NPLOC4, NPM3, NPPC, NPRL2, NPRL3, NPTX1, NR1D1, NR1H3, NR3C1, NR4A3, NR6A1, NRARP, NRBP1,
NRDC, NREP, NRF1, NRG2, NRP2, NSF, NSG2, NSMCE2, NSMF, NSRP1, NT5C, NT5DC1, NT5DC3, NTHL1, NTMT1, NUCKS1, NUCLEOLIN, NUDC, NUDCD3, NUDT13, NUDT15, NUDT16, NUDT16L1, NUDT17, NUDT21,
NUDT3, NUDT6, NUF2, NUFIP1, NUFIP2, NUP133, NUP153, NUP205, NUP210, NUP214, NUP35, NUP37, NUP54, NUP85, NUP88, NUS1, NUTF2, NXF1, NXPE3, OARD1, OAZ1, OCIAD1, OCLN, ODR4, OGDHL,
OGT, OIP5, OLFML2B, OMA1, OPA1, OPA3, ORC1, ORC4, ORMDL3, OSBPL11, OSBPL6, OSCAR, OSCP1, OSR2, OTUB1, OTUD3, OTUD5, OTUD6B, OVCA2, OXA1L, OXLD1, OXR1, OXSM, OXSR1, P2RY1,
P2RY2, P4HA1, PABPC1, PABPC4, PACC1, PACSIN2, PAFAH1B1, PAFAH1B2, PAFAH2, PAGR1, PAICS, PAIP2, PAK4, PALLD, PANK2, PANK4, PANX1, PAPOLA, PAPOLG, PAQR3, PARD6B, PARK7, PARL, PARP1, PARP2,
PARP3, PATL1, PATZ1, PCBD2, PCBP2, PCCB, PCF11, PCGF1, PCGF6, PCID2, PCIF1, PCMTD2, PCNA, PCNP, PCNT, PCNX2, PCNX4, PCYOX1L, PDCD2L, PDCD6IP, PDE11A, PDE4A, PDE4DIP, PDE5A, PDF,
PDGFRA, PDHB, PDIA3, PDIK1L, PDLIM7, PDP1, PDS5A, PDS5B, PDSS2, PEAK1, PEBP1, PEF1, PELI2, PET117, PEX10, PEX13, PEX14, PEX26, PEX7, PFDN1, PFDN4, PFDN5, PFKFB2, PFN4, PGAM1,
PGAP4, PGBD1, PGBD2, PGBD4, PGGT1B, PGLS, PGM1, PGS1, PHACTR4, PHAX, PHC3, PHF12, PHF20L1, PHF3, PHF8, PHKB, PHLDA3, PHOSPHO2-KLHL23, PI4K2B, PI4KA, PIAS4, PICALM, PICK1, PIGA, PIGH,
PIGK, PIGL, PIGO, PIGP, PIGS, PIGT, PIGU, PIGV, PIGW, PIK3C2B, PIK3R1, PIM3, PINK1, PINX1, PIP4K2B, PIP4K2C, PISD, PITRM1, PITX2, PIWIL4, PKD2, PKD2L2, PKN2, PKN3, PKNOX1,
PKP4, PLAG1, PLCB1, PLCB4, PLD6, PLEKHG4, PLEKHJ1, PLEKHM3, PLK4, PLOD2, PLPBP, PLPP6, PLPP7, PLRG1, PLS1, PMF1-BGLAP, PMM2, PMPCB, PMS1, PNISR, PNKD, PNMT, PNN, PNPLA6, PNPT1,
PNRC1, POC1A, POFUT1, POFUT2, POFUT4, POGK, POGLUT1, POLB, POLD3, POLDIP3, POLE4, POLG, POLG2, POLI, POLQ, POLR1A, POLR1B, POLR1C, POLR2A, POLR2C, POLR2D, POLR2E, POLR2H, POLR2J3, POLR2M,
POLR3E, POLR3K, POLRMT, POM121, POM121C, POMGNT2, POMK, POMP, POMT1, POMZP3, PON2, POP5, POT1, POU4F1, POU6F2, PPA2, PPARGC1B, PPAT, PPCDC, PPCS, PPFIA2, PPIE, PPIG, PPIH, PPIL4,
PPM1F, PPM1L, PPP1R12A, PPP1R12B, PPP1R15A, PPP1R15B, PPP1R21, PPP1R3B, PPP1R3F, PPP1R7, PPP1R8, PPP2R1A, PPP2R2A, PPP2R3B, PPP2R3C, PPP2R5A, PPP3CA, PPP3CB, PPP3R1, PPP4R3A, PPP5C, PPP6C, PPP6R2, PPRC1, PPTC7,
PPWD1, PRAF2, PRCC, PRDM2, PRDX1, PRDX2, PRDX3, PRDX4, PRDX6, PREB, PRELID1, PRIM1, PRKAB1, PRKAB2, PRKACB, PRKAG1, PRKAR1A, PRKAR2A, PRKCI, PRKG2, PRMT3, PRMT5, PRMT6, PRMT7, PRPF18,
PRPF31, PRPF38B, PRPF39, PRPF40A, PRPF6, PRPF8, PRPS1, PRPSAP1, PRR14L, PRR16, PRRC1, PRRC2C, PRSS53, PRTFDC1, PRUNE1, PRXL2B, PSAT1, PSD, PSKH1, PSMA2, PSMA4, PSMA5, PSMB1, PSMB2, PSMB4,
PSMB5, PSMB6, PSMB7, PSMC1, PSMC4, PSMC6, PSMD1, PSMD11, PSMD12, PSMD14, PSMD3, PSMD4, PSMD6, PSMD7, PSMD8, PSME3, PSMF1, PSMG1, PSPC1, PSTPIP2, PTAR1, PTBP1, PTBP3, PTDSS2, PTGES3L,
PTGR2, PTMA, PTOV1, PTPA, PTPDC1, PTPMT1, PTPN1, PTPN11, PTPN23, PTPN4, PTPRA, PTPRN2, PTPRU, PTRHD1, PTTG1IP, PUF60, PUM1, PURA, PURB, PUSL1, PWP1, PWP2, PWWP2A, PXK, PYGO2,
PYROXD1, PYROXD2, PYURF, QRFPR, QRICH1, QRSL1, QSOX2, QTRT1, R3HCC1, R3HCC1L, R3HDM2, RAB11FIP2, RAB14, RAB1B, RAB21, RAB22A, RAB28, RAB39A, RAB39B, RAB3GAP1, RAB3GAP2, RAB4A, RAB6A, RAB7A, RAB9A,
RABAC1, RABEP2, RABGGTA, RABGGTB, RABL3, RAC1, RACGAP1, RACK1, RAD17, RAD18, RAD23A, RAD50, RAD51, RAD51D, RAD52, RAD54L, RAD9B, RAF1, RALYL, RAN, RANBP2, RANBP6, RANGAP1, RAP2B, RAPGEF6,
RASA2, RASSF3, RAVER2, RBBP4, RBBP6, RBBP9, RBKS, RBL2, RBM12, RBM12B, RBM14-RBM4, RBM15B, RBM17, RBM18, RBM19, RBM23, RBM25, RBM28, RBM39, RBM4, RBM48, RBM4B, RBM5, RBM6, RBM7,
RBM8A, RBMX, RBMXL1, RBSN, RBX1, RCAN1, RCC1, RCC1L, RCC2, RCE1, RCN2, RCOR3, RDH11, RDH14, REEP5, REL, RELCH, REPS1, RER1, RERE, REXO1, REXO4, RFC1, RFC2, RFC3,
RFC4, RFC5, RFESD, RFT1, RFWD3, RFX1, RFXANK, RGPD8, RGS3, RGS7, RHBDD2, RHOT1, RIC8B, RICTOR, RIDA, RIF1, RIOK2, RIT1, RLF, RLIM, RMDN3, RMI2, RMND1, RMND5A, RNASEH2A,
RNF11, RNF114, RNF123, RNF126, RNF130, RNF138, RNF139, RNF14, RNF145, RNF166, RNF169, RNF181, RNF19B, RNF216, RNF220, RNF227, RNF26, RNF6, RNH1, RNPEP, RO60, ROMO1, ROR1, RP9, RPA2,
RPAP1, RPAP2, RPF2, RPGR, RPGRIP1L, RPL10, RPL11, RPL12, RPL13, RPL13A, RPL14, RPL17, RPL18A, RPL21, RPL22, RPL22L1, RPL23A, RPL24, RPL27A, RPL28, RPL3, RPL30, RPL31, RPL35, RPL35A,
RPL36, RPL36A-HNRNPH2, RPL37, RPL39, RPL4, RPL41, RPL5, RPL7A, RPL7L1, RPL8, RPLP1, RPLP2, RPN1, RPP14, RPRD1A, RPRD1B, RPRM, RPRML, RPS11, RPS13, RPS14, RPS15, RPS15A, RPS19BP1, RPS2,
RPS23, RPS25, RPS27, RPS3, RPS3A, RPS4X, RPS6, RPS6KA1, RPS6KA5, RPS6KB1, RPS6KB2, RPS6KL1, RPS7, RPSA, RPTOR, RPUSD3, RRAGA, RRAS2, RRM1, RRN3, RRP1, RRP15, RRP36, RRP7A, RRP9,
RSAD1, RSBN1, RSBN1L, RSF1, RSL1D1, RSPH1, RSPH14, RSPRY1, RSRC1, RSRP1, RSU1, RTF2, RTL6, RTL8B, RTRAF, RTTN, RUFY1, RUFY2, RUFY3, RUVBL2, RWDD1, RXRB, S100PBP, SAAL1, SAE1,
SAFB, SAMD13, SAMD15, SAMD4B, SAMM50, SAP30, SAP30BP, SAPCD2, SAR1B, SARNP, SARS2, SART1, SART3, SASS6, SAV1, SBDS, SBF1, SBF2, SBNO1, SBNO2, SCAF11, SCAF4, SCAF8, SCAMP1, SCAMP3,
SCAND1, SCAP, SCARB2, SCFD1, SCFD2, SCML2, SCN8A, SCRN3, SCYL3, SDE2, SDHAF2, SDHAF4, SDHB, SDHC, SEC11C, SEC13, SEC16A, SEC16B, SEC22B, SEC23A, SEC23B, SEC23IP, SEC31A, SEC31B, SEC61A1,
SECISBP2, SECISBP2L, SELENOO, SEMA3B, SEMA6A, SENP1, SEPTIN11, SEPTIN6, SEPTIN7, SERBP1, SERF1A, SERF2, SERP1, SERPINH1, SERTAD2, SERTM1, SET, SETD2, SETD4, SETD6, SETD7, SETMAR, SETX, SEZ6, SF1,
SF3A1, SF3A3, SF3B1, SF3B2, SF3B3, SF3B5, SF3B6, SFMBT1, SFPQ, SFR1, SFSWAP, SFT2D2, SFXN1, SFXN5, SGCB, SGMS1, SGO1, SGO2, SGPP2, SGSM2, SGTA, SH2D3C, SH3BP2, SH3GL3, SH3GLB1,
SHB, SHCBP1, SHF, SHLD1, SHQ1, SIAH1, SIGMAR1, SIK1, SIK3, SIKE1, SIN3B, SIPA1L3, SIRAL1, SIRAL2, SIRT1, SIRT2, SIRT3, SIRT6, SIRT7, SIVA1, SKA3, SKIL, SKP2, SLAIN2, SLC10A7,
SLC11A2, SLC14A2, SLC15A4, SLC16A1, SLC17A5, SLC1A5, SLC20A1, SLC22A5, SLC25A10, SLC25A11, SLC25A13, SLC25A16, SLC25A19, SLC25A24, SLC25A3, SLC25A33, SLC25A37, SLC25A4, SLC25A44, SLC25A45, SLC25A46, SLC25A48, SLC25A51, SLC25A53, SLC25A6,
SLC2A11, SLC30A9, SLC31A2, SLC35A2, SLC35B1, SLC35B3, SLC35B4, SLC35D1, SLC35D4, SLC35E3, SLC35F5, SLC35G1, SLC36A1, SLC36A4, SLC37A3, SLC37A4, SLC38A10, SLC38A6, SLC39A1, SLC39A10, SLC39A13, SLC39A9, SLC40A1, SLC46A3, SLC4A7,
SLC50A1, SLC60A2, SLC61A1, SLC68A1, SLC6A15, SLC71A1, SLC75A1, SLC7A5, SLC9A1, SLC9A2, SLC9B1, SLCO1A2, SLIRP, SLIT3, SLTM, SLX4IP, SMAD1, SMAD4, SMAD5, SMARCA4, SMARCAD1, SMARCAL1, SMARCC1, SMC1A, SMC3,
SMC4, SMC5, SMCO4, SMCR8, SMDT1, SMG5, SMG6, SMG8, SMG9, SMIM12, SMIM13, SMIM15, SMIM19, SMIM26, SMIM30, SMOC1, SMPD3, SMS, SMURF2, SMYD5, SNAP25, SNAPC3, SNAPC5, SNF8, SNRNP200,
SNRNP40, SNRNP48, SNRPA1, SNRPD1, SNRPE, SNRPF, SNRPG, SNTB2, SNU13, SNW1, SNX11, SNX13, SNX14, SNX24, SNX27, SNX5, SOX6, SP140L, SP4, SPACA9, SPAG16, SPAG7, SPAG8, SPART, SPATA17,
SPATA24, SPATA33, SPATA4, SPATA7, SPC24, SPCS3, SPDL1, SPECC1, SPECC1L, SPEF1, SPEN, SPG11, SPG7, SPHK2, SPIN3, SPNS1, SPOCK1, SPOUT1, SPRED2, SPRYD4, SPRYD7, SPTLC1, SPTSSA, SRA1, SRCAP,
SRD5A3, SREBF2, SREK1, SREK1IP1, SRFBP1, SRP14, SRP68, SRP72, SRP9, SRPRA, SRRD, SRRM1, SRRM2, SRRM3, SRSF1, SRSF10, SRSF11, SRSF2, SRSF3, SRSF4, SRSF5, SRSF6, SRSF9, SRXN1, SSBP1,
SSR1, SSR3, SSU72, ST13, ST6GALNAC5, ST7L, STAG1, STAG2, STAM, STARD7, STEAP2, STIL, STK11, STK25, STK36, STK40, STMP1, STOML2, STOX2, STRAP, STRBP, STRIP1, STRN3, STS, STT3B,
STX10, STX16, STX6, STXBP2, STXBP3, STXBP5L, SUCLA2, SUCLG2, SUCO, SUGP1, SUGT1, SUMF1, SUMF2, SUMO1, SUMO3, SUPT5H, SUPT6H, SUPV3L1, SURF1, SURF4, SURF6, SUV39H1, SUV39H2, SWSAP1, SYBU,
SYCE2, SYF2, SYK, SYMPK, SYN1, SYNCRIP, SYNDIG1L, SYNJ1, SYNRG, SYP, SYT1, SYVN1, SZRD1, TAB1, TAB3, TACC3, TAF12, TAF13, TAF15, TAF2, TAF3, TAF4, TAF4B, TAF5, TAF6,
TAF7, TAF8, TAF9B, TAFA2, TALDO1, TAMM41, TANC1, TANGO6, TANK, TAOK2, TAPT1, TARDBP, TARS2, TARS3, TATDN2, TATDN3, TBC1D13, TBC1D14, TBC1D17, TBC1D2, TBC1D23, TBCC, TBCCD1, TBCD, TBK1,
TBL3, TBP, TBXAS1, TCAIM, TCEA1, TCEANC, TCEANC2, TCERG1, TCF12, TCF4, TCHP, TCOF1, TCP11L1, TCTN1, TCTN2, TCTN3, TDG, TDP2, TDRKH, TEDC1, TEFM, TENT4B, TEPSIN, TERF1, TERF2,
TET2, TEX10, TEX261, TEX264, TEX30, TEX9, TFB1M, TFCP2, TFDP1, TFIP11, TFRC, TGDS, TGFBR1, TGOLN2, THAP1, THAP3, THAP6, THAP7, THAP8, THEM6, THNSL1, THOC1, THOC2, THOC3, THOP1,
THRAP3, THTPA, THUMPD1, THUMPD3, TIA1, TIGAR, TIGD1, TIMCC, TIMM17A, TIMM21, TIMM22, TIMM8B, TIMP1, TIPARP, TIPIN, TJAP1, TK1, TLCD4-RWDD3, TLE3, TLK1, TM2D3, TM9SF1, TM9SF2, TM9SF4, TMA16,
TMA7, TMBIM4, TMCC2, TMCO1, TMCO6, TMED10, TMED3, TMED9, TMEFF2, TMEM101, TMEM108, TMEM11, TMEM115, TMEM126A, TMEM126B, TMEM128, TMEM131, TMEM131L, TMEM135, TMEM145, TMEM160, TMEM165, TMEM167A, TMEM167B, TMEM168,
TMEM170A, TMEM179, TMEM179B, TMEM18, TMEM185A, TMEM191C, TMEM198, TMEM214, TMEM217, TMEM222, TMEM223, TMEM231, TMEM245, TMEM250, TMEM254, TMEM259, TMEM267, TMEM39A, TMEM39B, TMEM41A, TMEM42, TMEM53, TMEM64, TMEM67, TMEM70,
TMEM94, TMF1, TMPO, TMTC3, TMX3, TMX4, TNFAIP1, TNKS, TNPO1, TNPO2, TNRC6A, TNRC6B, TOB1, TOB2, TOE1, TOGARAM1, TOMM20, TOMM20L, TOMM22, TOMM40L, TOMM5, TOP3A, TOP3B, TOR1A, TOR1AIP2,
TOR1B, TOR2A, TP53BP1, TP53RK, TPCN1, TPD52L2, TPGS1, TPGS2, TPH2, TPK1, TPM1, TPM3, TPP2, TPRN, TPT1, TRA2A, TRA2B, TRAF6, TRAK2, TRAPPC2, TRAPPC2L, TRAPPC3, TRAPPC5, TRAPPC6A, TRAPPC8,
TRIM14, TRIM24, TRIM32, TRIM33, TRIM37, TRIM41, TRIM65, TRIOBP, TRIP11, TRIP4, TRIR, TRIT1, TRMO, TRMT1, TRMT11, TRMT44, TRMT6, TRMT61B, TRNAU1AP, TRNT1, TRPC4AP, TRPV3, TRUB1, TRUB2, TSC1,
TSEN15, TSEN2, TSEN34, TSEN54, TSFM, TSG101, TSLIG1, TSLIG3B, TSLIG3C, TSN, TSNARE1, TSPAN4, TSPAN6, TSR2, TSR3, TSSC4, TSTD2, TSTD3P, TTBK2, TTC1, TTC14, TTC17, TTC23L, TTC28, TTC3,
TTC31, TTC32, TTC33, TTC4, TTC5, TTC9B, TTF1, TTLL12, TTLL4, TTLL7, TTPAL, TUBB4B, TUBE1, TUBGCP3, TUBGCP6, TUFM, TULP3, TUT1, TVP23B, TWF1, TXLNA, TXLNG, TXN2, TXNDC12, TXNL4B,
TXNRD2, TYW1, TYW2, TYW3, TYW5, TZMP1, U2AF1, UBA1, UBA2, UBA3, UBA52, UBAC1, UBALD1, UBAP1, UBE2A, UBE2D1, UBE2D2, UBE2D3, UBE2E2, UBE2E3, UBE2G1, UBE2G2, UBE2J2, UBE2K, UBE2L3,
UBE2O, UBE2Q1, UBE2T, UBE2V1, UBE2V2, UBE2W, UBE2Z, UBE3A, UBE3B, UBE3C, UBE4B, UBIAD1, UBL3, UBL7, UBLCP1, UBN2, UBR1, UBR3, UBR4, UBR5, UBR7, UBTD2, UBXN1, UBXN11, UBXN2A,
UBXN2B, UBXN4, UBXN7, UCHL1, UCHL3, UCKL1, UFD1, UFL1, UFSP2, UGCG, UGGT1, UGGT2, UHMK1, UIMC1, UMPS, UNC119B, UNC13B, UNC50, UNC5B, UPF1, UQCC1, UQCC2, UQCC5, UQCR10, UQCRC1,
UQCRC2, UQCRFS1, UQCRH, URB2, URGCP-MRPS24, URM1, UROD, USE1, USF1, USF2, USP1, USP10, USP11, USP21, USP22, USP25, USP28, USP30, USP37, USP39, USP4, USP40, USP44, USP45, USP5,
USP6NL, USP9X, USPL1, UTP20, UVRAG, VAC14, VAMP1, VAMP2, VANGL2, VAV2, VBP1, VCL, VCPKMT, VDAC2, VEZF1, VEZT, VGF, VGLL4, VIRMA, VMA12, VMA22, VPS11, VPS13D, VPS16, VPS26A,
VPS28, VPS33A, VPS35L, VPS36, VPS37A, VPS37B, VPS41, VPS4B, VPS50, VPS51, VRK1, VTA1, VWA3B, WAPL, WARS1, WARS2, WASF2, WASHC4, WASL, WBP1, WBP11, WBP4, WDFY1, WDHD1, WDR13,
WDR18, WDR20, WDR27, WDR31, WDR33, WDR37, WDR38, WDR4, WDR43, WDR45B, WDR48, WDR54, WDR6, WDR62, WDR7, WDR70, WDR73, WDR74, WDR75, WDR82, WDR90, WIPF2, WIZ, WNT2B, WRAP53,
WRAP73, WRNIP1, WTAP, WWOX, XAB2, XBP1, XK, XKR9, XPA, XPO1, XPO4, XPO6, XPO7, XRCC2, XRN2, XRRA1, XTBD1, XXYLT1, YAE1, YARS2, YBX1, YDJC, YEATS4, YES1, YIF1A,
YIF1B, YIPF2, YIPF6, YJEFN3, YLPM1, YME1L1, YOD1, YTHDC1, YTHDC2, YTHDF1, YTHDF2, YWHAE, YWHAH, YWHAQ, YWHAZ, ZBED3, ZBED5, ZBTB11, ZBTB14, ZBTB16, ZBTB17, ZBTB21, ZBTB33, ZBTB35, ZBTB40,
ZBTB44, ZBTB45, ZBTB48, ZBTB49, ZBTB8A, ZC3H11A, ZC3H12A, ZC3H12C, ZC3H15, ZC3H18, ZC3H3, ZC3H4, ZC3H6, ZC3H7A, ZC3H7B, ZC3H8, ZC3HC1, ZC4H2, ZCCHC10, ZCCHC3, ZCCHC4, ZCCHC7, ZCCHC8, ZCWPW1, ZCWPW2,
ZDHHC13, ZDHHC16, ZDHHC21, ZDHHC5, ZER1, ZFAND1, ZFAND3, ZFAND4, ZFAND5, ZFAT, ZFP1, ZFP37, ZFP62, ZFP69B, ZFP90, ZFR, ZFYVE1, ZFYVE26, ZFYVE27, ZFYVE28, ZFYVE9, ZKSCAN1, ZMAT1, ZMAT2, ZMYM1,
ZMYM4, ZMYM6, ZNF112, ZNF121, ZNF14, ZNF143, ZNF148, ZNF169, ZNF175, ZNF18, ZNF180, ZNF182, ZNF185, ZNF195, ZNF197, ZNF2, ZNF202, ZNF214, ZNF226, ZNF227, ZNF23, ZNF230, ZNF233, ZNF268, ZNF276,
ZNF280C, ZNF280D, ZNF286A, ZNF292, ZNF296, ZNF300, ZNF302, ZNF317, ZNF324, ZNF324B, ZNF326, ZNF329, ZNF331, ZNF335, ZNF337, ZNF34, ZNF341, ZNF346, ZNF35, ZNF350, ZNF354B, ZNF358, ZNF367, ZNF383, ZNF414,
ZNF420, ZNF425, ZNF429, ZNF432, ZNF438, ZNF444, ZNF445, ZNF449, ZNF461, ZNF484, ZNF501, ZNF507, ZNF511, ZNF513, ZNF518A, ZNF527, ZNF554, ZNF559-ZNF177, ZNF562, ZNF565, ZNF567, ZNF573, ZNF574, ZNF577, ZNF581,
ZNF584, ZNF585A, ZNF585B, ZNF586, ZNF589, ZNF592, ZNF593, ZNF594, ZNF613, ZNF614, ZNF615, ZNF621, ZNF624, ZNF638, ZNF644, ZNF649, ZNF655, ZNF675, ZNF682, ZNF689, ZNF703, ZNF706, ZNF713, ZNF717, ZNF721,
ZNF74, ZNF747, ZNF76, ZNF764, ZNF770, ZNF776, ZNF784, ZNF790, ZNF791, ZNF8, ZNF821, ZNF837, ZNF839, ZNF843, ZNF875, ZNF879, ZNHIT1, ZNHIT2, ZNHIT3, ZNHIT6, ZNRD2, ZRSR2, ZSCAN18, ZSCAN2, ZSCAN20,
ZSCAN21, ZSCAN22, ZSCAN30, ZSCAN32, ZSCAN9, ZSWIM1, ZSWIM6, ZSWIM7, ZW10, ZWINT, ZXDC, ZZZ3

Gene list: YY1 33199912 ChIP-Seq 293T Human KidneyEmbryo
Study: PMID:33199912
